# HEYL (hes related family bHLH transcription factor with YRPW motif like)

Organism: Homo sapiens
Source: ChEA3 tissue library, hematopoietic
Content: genes co-expressed with the factor in samples of this tissue

Co-expressed genes (300):
RPL13AP, HSPA8P11, RP11-510M2.8, MARK3P1, AC109829.1, ZNF227, RP11-195E2.1, CHCHD4P2, RRM2P3, EPCIP, DAQB-143M3.10, RP11-616K22.1, RP11-262H14.11, EIF4EP4, ZFHX2, RPL7P42, CCDC190, RP11-204M4.2, ALDOC, RP1-72A23.1, CTD-2349P21.1, FCF1P2, RP11-298A10.1, BEND7, GSC2,
GCN1, SOBP, RP11-466F5.4, BTN2A3P, RTTN, RP13-177J6.3, LACRT, LRRC3C, CYP4F29P, CTC-451A6.5, PLAC8L1, RP11-208G20.2, RP11-112J1.3, AC213203.1, ARSD, CH17-53B9.4, SLC25A44, RP11-164H5.1, AC073072.6, RP11-8L18.2, CTD-2336H13.1, AC243790.1, RP11-118D22.3, OVGP1, RP13-24G8.2,
RPL9P2, RPL12P28, NR3C2, PROB1, AARS1, TMCO5A, ALG1L8P, VN1R108P, ZFP62, SSC4D, SLC9A5, PNPT1P1, RP11-229C3.4, SNAP23P1, AC074117.13, AC007256.5, DDTP1, RP11-560B16.5, TDRD10, TRIM7, RP11-50D9.4, RP1-169K13.3, TMEM98, LL0XNC01-221F2.2, RP3-520B18.1,
PSPHP1, KCNQ2, ELMO1, DRICH1, RP11-342F17.1, ANO5, EGFL8, HECTD2, COPZ2, TMEM42, SPATA24, PIERCE1, DHRS1, PRR14L, RP11-19J3.5, ZBED8L, RPS12P2, LTBR, LIN37, SKA2P1, NTAN1P2, ITPKB, NOTCH2P1, RP1-138B7.4, HOXA2,
PYROXD2, TTI1, HLA-DPB2, ZFYVE9, WDR46, RP11-1110J8.1, OR7E111P, AC136616.3, RP11-1223D19.1, SRPK2P1, AC007618.3, RP11-73B2.6, TATDN2, ANKFN1, C17orf67, RPS12P18, TBL2, GHC-210E9.2, AC004381.6, AC006449.1, AC006449.2, ZFP69B, C10orf88, GOT2P2, SLC40A1,
TCEAL2, TTC39A, RTL8B, AC073264.10, ABCB7, MRPS27, RSAD1, PARP11, ZNF516, RIMKLBP2, CLIP4, LRRC70, CAPN2, GLCE, TCHH, TYW1B, TTLL5, SLC24A5, CTF2P, RABGAP1L, RP11-766H1.1, PPP1R11P1, RNF4, F12, NLRP9,
NIPSNAP2, RP11-686D22.7, CTB-54O9.9, ZFYVE9P1, KB-1683C8.1, RP4-809F4.1, RP11-468O2.1, B4GALT3, ZC2HC1A, EIF4EP3, BCS1L, MKRN4P, HEMK1, EEF1A1P6, RP11-1275J23.3, RP11-510M2.4, TEX10, BET1L, RPS26P47, RPL7P54, ELOBP2, PRORP, NCSTN, NIT1, IMPACT,
AC002543.2, SYNJ1, RPL7AP58, RP11-1018J11.1, TAF5, RP11-520H14.1, TMEM115, BNIP3P35, TRAV8-2, DNLZ, RP11-577H5.5, ZNF548, PRDM11, POMGNT1, NPM1P30, MFN1, PRKCQ, PDSS2, RP5-892G5.2, RP11-288G3.3, RPSAP63, RPL29P33, MPI, MPV17, RP11-72K17.2,
AGPAT1, AGAP2, NOL8P1, NTPCR, ATP1B1P1, TOMM20P1, H2AC3P, SOD2P1, RP11-359P14.3, IGHVIII-5-2, OR52E3P, RP11-882I15.1, RP11-468N14.12, KRTAP10-5, RP11-796G6.1, SNRPGP6, SNRPCP1, RP11-140C18.2, RP4-738P11.3, RP4-595K12.1, NUP210P1, MS4A15, VN1R9P, OR6C74, RP11-296I10.5,
AC018634.9, H2AB2, CYP4F35P, TPT1P12, RPS26P6, BEX1, MTCO1P21, RP11-175M2.1, PGR, NOS2P1, MTCO1P45, OR13E1P, C19orf73, CDY22P, HERC2P7, OR2X1P, CYP8B1, SUN1, C1RL, AADAC, MLF1, AC009263.2, FXYD6, RPL17P49, ETV5,
HELB, CCDC184, RP4-799G3.2, RP11-438P9.2, PLGLB2, BTG3P1, GNRH2, RP11-477G18.1, FGFRL1, RP11-1319K7.1, RP11-195E2.2, RPL6P21, JCHAINP1, AC021016.7, IPO5P1, RP11-56P9.6, TRPC2, STK24P1, KRT223P, MRPS26, SUPT7L, CYCSP4, IFNA1, EEF1A1P17, RP11-10G12.1,
PSMA2P1, ME2P1, RP11-366M4.8, MCF2, RP11-56P9.5, RP11-723O4.6, USP40, RPS12P23, RP11-31K23.1, MCRIP1, SCN9A, SDK1, CBY2, HSP90AB1, PABIR2, DDX43P2, CNTROB, RP5-837M10.1, USP4, CENATAC, RP11-151H2.3, PCDHAC1, AC091492.2, ECM1P1, USH1G
